catalytic activity, acting on DNA
Pseudomonas aeruginosa PAO1, Gene Ontology annotations

Catalytic activity that acts to modify DNA.

Identifier: GO:0140097
Parent terms: is a catalytic activity, acting on a nucleic acid
Child terms with annotated genes: DNA strand exchange activity (2); DNA ligase activity (2); DNA photolyase activity (1); DNA topoisomerase activity (6); DNA nuclease activity (30); transposase activity (9); ATP-dependent activity, acting on DNA (29); integrase activity (3); DNA-methyltransferase activity (1); DNA N-glycosylase activity (9); DNA polymerase activity (13); DNA demethylase activity (1); DNA/DNA annealing activity (1)
Aspect: molecular function
Evidence codes: IEA electronic annotation

Genes annotated directly (3):
- PA1405 (helicase): enables, IEA
- PA3306 (hypothetical protein): enables, IEA
- recC (exodeoxyribonuclease V subunit gamma): enables, IEA

Further genes annotated to more specific terms (90):
- dinB (DNA polymerase IV)
- PA3308 (RNA polymerase-associated protein RapA)
- mutM (formamidopyrimidine-DNA glycosylase)
- dnaN (DNA polymerase III subunit beta)
- dnaQ (DNA polymerase III subunit epsilon)
- sbcD (exonuclease SbcD)
- PA3144
- dnaX (DNA polymerase III subunits gamma/tau)
- gyrB (DNA gyrase subunit B)
- recQ (ATP-dependent DNA helicase RecQ)
- PA0728 (bacteriophage integrase)
- PA1675 (hypothetical protein)
- PA4010 (3-methyladenine DNA glycosylase)
- mutL (DNA mismatch repair protein)
- ligA
- mutS (DNA mismatch repair protein MutS)
- PA0669 (error-prone DNA polymerase)
- ruvA (Holliday junction ATP-dependent DNA helicase RuvA)
- sbcB (exonuclease I)
- xerD (site-specific tyrosine recombinase XerD)
- fimT (type 4 fimbrial biogenesis protein FimT)
- uvrB (excinuclease ABC subunit B)
- PA0445 (transposase)
- parC (DNA topoisomerase IV subunit A)
- sss (site-specific tyrosine recombinase XerC)
- topA (DNA topoisomerase I)
- PA1193 (hypothetical protein)
- tag (DNA-3-methyladenine glycosidase I)
- PA3200 (hypothetical protein)
- recA (recombinase A)
- PA3867 (DNA invertase)
- polA (DNA polymerase I)
- recB (exodeoxyribonuclease V subunit beta)
- PA2844 (hypothetical protein)
- gyrA (DNA gyrase subunit A)
- crc (catabolite repression control protein)
- PA1154 (hypothetical protein)
- PA4282 (exonuclease)
- ruvB (Holliday junction ATP-dependent DNA helicase RuvB)
- PA3272 (ATP-dependent DNA helicase)
- holB (DNA polymerase III subunit delta')
- alkA (DNA-3-methyladenine glycosidase II)
- ruvC (crossover junction endodeoxyribonuclease RuvC)
- PA1372 (hypothetical protein)
- PA1045 (ATP-dependent DNA helicase DinG)
- PA2613 (recombination factor protein RarA)
- PA0715 (hypothetical protein)
- dnaE (DNA polymerase III subunit alpha)
- PA2959 (hypothetical protein)
- xthA (exonuclease III)
- PA1866 (hypothetical protein)
- polB (DNA polymerase II)
- rep (ATP-dependent DNA helicase Rep)
- recJ (single-stranded-DNA-specific exonuclease RecJ)
- PA0099 (hypothetical protein)
- PA2138 (multifunctional non-homologous end joining protein LigD)
- PA1937 (hypothetical protein)
- mfd (transcription-repair coupling factor)
- PA0799 (helicase)
- phr (deoxyribodipyrimidine photolyase)
- xseB (exodeoxyribonuclease VII small subunit)
- radA (DNA repair protein RadA)
- endA (DNA-specific endonuclease I)
- PA1865 (Fanconi-associated nuclease)
- PA4172 (nuclease)
- holC (DNA polymerase III subunit chi)
- PA0021 (hypothetical protein)
- uvrC (excinuclease ABC subunit C)
- recD (exodeoxyribonuclease V subunit alpha)
- mutY (A/G-specific adenine glycosylase)
- priA (primosome assembly protein PriA)
- eddB (extracelullar DNA degradation protein EddB)
- pslN (hypothetical protein)
- ung (uracil-DNA glycosylase)
- ftsK (DNA translocase FtsK)
- PA2735 (restriction-modification system protein)
- PA0404 (Holliday junction resolvase)
- xseA (exodeoxyribonuclease VII large subunit)
- PA0986 (hypothetical protein)
- pilU (twitching motility protein PilU)
- dnaB (replicative DNA helicase)
- uvrD (DNA-dependent helicase II)
- PA1368 (hypothetical protein)
- PA0979 (hypothetical protein)
- recG (ATP-dependent DNA helicase RecG)
- holA (DNA polymerase III subunit delta)
- uvrA (excinuclease ABC subunit A)
- PA0983 (hypothetical protein)
- parE (DNA topoisomerase IV subunit B)
- nth (endonuclease III)
